# IGBP1

Organism: Homo sapiens
Source: miEAA, miRTarBase mature

microRNAs (13):
- hsa-miR-216b-3p
- hsa-miR-3117-5p
- hsa-miR-329-3p
- hsa-miR-34b-3p
- hsa-miR-3614-5p
- hsa-miR-362-3p
- hsa-miR-3941
- hsa-miR-4724-5p
- hsa-miR-514a-3p
- hsa-miR-514b-3p
- hsa-miR-603
- hsa-miR-6500-3p
- hsa-miR-8485
